Organism: Homo sapiens
Source: Enrichr library Rare Diseases AutoRIF ARCHS4 Predictions
Set type: genes associated with a disease
Resource: https://amp.pharm.mssm.edu/geneshot/

Genes (200):
DCAF15, GRINA, MGAT4B, INF2, MYO1C, RAD23B, ACTN4, HELZ2, PIEZO1, CTSZ, EIF4G1, SEPTIN9, ACTN1, BLTP2, UPF1, INCENP, CHPF2, CORO1B, PTBP1, ELF4, CHMP4B, STK24, HDGF, GNB2, SERINC2,
TAOK2, APH1A, TRAPPC10, ARHGEF11, SLC4A2, B4GALT5, TJP2, CALR, PPP6R1, SMARCD2, CLUH, KIAA2013, CTNNA1, ANXA11, NECTIN2, SQOR, ETF1, SBNO2, INTS1, HNRNPL, U2AF2, RRBP1, PLEKHM2, NIBAN2, SART1,
NELFB, FURIN, DNM2, CERS2, RNF19B, SEC61A1, PKM, TMEM127, EHD4, EIF3B, NDST1, PPARD, GATAD2A, TMBIM1, PLCB3, TICAM1, CARM1, MAPKAPK2, SNX9, SMG5, TMEM63B, MYO9B, FBRS, SUPT6H, RELB,
AP3D1, KLF16, LASP1, DOT1L, OGFR, SURF4, ACIN1, AKT1, BCL3, RAB35, CENPB, TRIP10, SRC, ZC3H12A, MOGS, NFE2L1, CNOT12, GANAB, CCDC71, FLII, SENP3, WDR1, GRN, TRAF7, CLPTM1,
RAB1B, LAMP1, ANKRD52, P4HB, AKT1S1, TNIP1, GCN1, MINK1, ABCC1, GIPC1, ERF, HIRA, IRAK1, UBE2Z, MMP14, TFE3, NFKB2, KHSRP, LRP10, NOP9, MAFG, SHC1, RPS6KA4, BCL9L, SEC16A,
ATXN2L, CCAR2, DHX37, SPSB1, LMNA, PFKFB3, PHRF1, FOSL2, ABCD1, INPPL1, PNPLA6, RAB5C, ISY1-RAB43, ERGIC1, NACC1, EHD1, FAM120A, GAK, DLST, CAPN1, ITPKC, PRKCSH, TPM4, CNOT3, PPIF,
GRAMD1A, MLEC, SLC39A7, MGAT1, PRPF19, PI4K2B, PCNX3, MVP, BAX, PES1, PACSIN2, CANT1, PSMD3, TPD52L2, HNRNPUL1, TRIM25, PLXNB2, XAB2, LRRC59, IER3, BAG6, KDM5C, SCAF1, PRRC2A, CMTR1,
SDF4, ANAPC2, ITPR3, MAN2B1, TMEM214, SZRD1, MYH9, TRIM28, NUCB1, DUSP5, NPLOC4, KHNYN, FLNA, PIM3, SPHK1, RNPEP, PTPN1, CAPNS1, ESRRA, MYO1E, REXO1, ATP13A3, HDLBP, ZDHHC5, LMNB2

Gene set: Transitional cell carcinoma
